Organism: Sus scrofa
Source: Gene Ontology annotations
Aspect: biological process
Evidence codes: IEA electronic annotation

Genes annotated directly (1):
- CDK3 (cyclin dependent kinase 3): involved in, IEA

GO term: G0 to G1 transition
The mitotic cell cycle phase transition whose occurrence commits the cell from the G0 quiescent state to the G1 phase. Under certain conditions, cells exit the cell cycle during G1 and remain in the G0 state as nongrowing, non-dividing (quiescent) cells. Appropriate stimulation of such cells induces them to return to G1 and resume growth and division. The G0 to G1 transition is accompanied by many changes in the program of gene expression.
Identifier: GO:0045023
Parent terms: is a cell cycle process
